Relations of Homo sapiens RPS27L in curated interaction databases, through Pathway Commons

RPS27L interacts with AATF (BioGRID) [PMID 31363146]; AGO1 (IntAct) [PMID 17932509]; AGO2 (IntAct) [PMID 17932509]; AGR2 (BioGRID) [PMID 30575818]; AGRN (BioGRID) [PMID 29872149]; ANLN (BioGRID) [PMID 31586073]; ARAF (BioGRID) [PMID 29777862]; ASB4 (BioGRID) [PMID 24337577]; ATP2A1 (BioGRID) [PMID 34079125]; BAP1 (BioGRID) [PMID 35446349]; BYSL (BioGRID) [PMID 35271311]; CALM1 (BioGRID) [PMID 35271311]; CALM2 (BioGRID) [PMID 35271311]; CALM3 (BioGRID) [PMID 35271311]; CAPRIN1 (BioGRID) [PMID 35271311]; CAPZB (BioGRID) [PMID 35271311]; CCNF (BioGRID) [PMID 36114006]; CDC37 (BioGRID) [PMID 24189400]; CHD3 (BioGRID) [PMID 28977666]; CHMP4C (BioGRID) [PMID 31586073]; CIT (BioGRID) [PMID 31586073]; CLIP4 (BioGRID) [PMID 34133714]; CTBP1 (IntAct) [PMID 31041561]; CTCF (BioGRID) [PMID 35271311]; CTDSP2 (IntAct/BioGRID) [PMID 27880917].
RPS27L interacts with DCLRE1B (IntAct/BioGRID) [PMID 24981860]; DDX6 (BioGRID) [PMID 35271311]; DOT1L (BioGRID) [PMID 35850772]; DRG1 (BioGRID) [PMID 35271311]; E2F3 (IntAct) [PMID 22157815]; EBAG9 (BioGRID) [PMID 34079125]; ECT2 (BioGRID) [PMID 31586073]; EIF2S1 (BioGRID) [PMID 22863883]; EIF2S3 (BioGRID) [PMID 35271311]; EIF3B (BioGRID) [PMID 35271311]; EIF4E (IntAct/BioGRID) [PMID 24981860]; EIF4EBP1 (BioGRID) [PMID 24981860]; EIF4EBP2 (BioGRID) [PMID 24981860]; EIF4ENIF1 (BioGRID) [PMID 24981860]; EIF4G3 (BioGRID) [PMID 24981860]; EIF5 (BioGRID) [PMID 35271311]; ERBB3 (BioGRID) [PMID 24189400]; ESR1 (IntAct/BioGRID) [PMID 31527615]; ESR2 (IntAct/BioGRID) [PMID 21182203, 29509190]; ESRRB (BioGRID) [PMID 24189400]; FAU (BioGRID) [PMID 22863883]; FGD2 (BioGRID) [PMID 32203420]; G3BP1 (BioGRID) [PMID 22863883, 35271311]; G3BP2 (BioGRID) [PMID 35271311]; GBF1 (BioGRID) [PMID 31519766].
RPS27L interacts with GSPT1 (BioGRID) [PMID 35271311]; H2BC10 (BioGRID) [PMID 34079125]; H2BC4 (BioGRID) [PMID 34079125]; H2BC6 (BioGRID) [PMID 34079125]; H2BC7 (BioGRID) [PMID 34079125]; H2BC8 (BioGRID) [PMID 34079125]; HDAC1 (BioGRID) [PMID 34709266]; HEXIM1 (BioGRID) [PMID 29845934]; HFM1 (BioGRID) [PMID 34133714]; HIF1AN (IntAct/BioGRID) [PMID 24981860]; HMGB2 (BioGRID) [PMID 35271311]; HSPA8 (BioGRID) [PMID 32687490]; IARS1 (BioGRID) [PMID 22863883]; IKBKG (IntAct) [PMID 14743216]; ILF3 (BioGRID) [PMID 22939629, 35271311]; INS (BioGRID) [PMID 32457219]; JUN (IntAct) [PMID 25609649]; KDM6B (BioGRID) [PMID 30224337]; KIF14 (BioGRID) [PMID 31586073]; KIF20A (BioGRID) [PMID 31586073]; KIF23 (BioGRID) [PMID 31586073]; KPNA5 (IntAct) [PMID 22810585]; LARP7 (BioGRID) [PMID 29845934]; LIN28A (IntAct) [PMID 34816099]; LNX1 (BioGRID) [PMID 29121065].
RPS27L interacts with LONP1 (BioGRID) [PMID 32877691]; MAD2L2 (IntAct/BioGRID) [PMID 29656893]; MAP3K1 (IntAct) [PMID 14743216]; MAP3K14 (IntAct/BioGRID) [PMID 30833792]; MAP3K3 (IntAct) [PMID 14743216]; MAPK6 (IntAct/BioGRID) [PMID 26972000, 29426014]; MAPRE1 (BioGRID) [PMID 35271311]; MAPT (IntAct) [PMID 35063084]; MAX (BIND) [PMID 12808131]; MCM2 (BioGRID) [PMID 25963833]; MDM2 (IntAct/BioGRID) [PMID 21170087]; MEN1 (BioGRID) [PMID 35850772]; MEPCE (BioGRID) [PMID 29845934]; METAP2 (BioGRID) [PMID 35271311]; MKI67 (IntAct/BioGRID) [PMID 26949251]; MYC (BIND/IntAct/BioGRID) [PMID 12808131, 21150319, 29467282, 35013218]; MYCN (BioGRID) [PMID 35013218]; NFKBIA (IntAct) [PMID 14743216]; NPM1 (IntAct/BioGRID) [PMID 26496610, 35271311]; NR2C2 (BioGRID) [PMID 30463901]; NTRK3 (BioGRID) [PMID 35384245]; PA2G4 (BioGRID) [PMID 22863883]; PHB1 (BioGRID) [PMID 27025967]; PHF21A (BioGRID) [PMID 34709266]; PLEKHA4 (BioGRID) [PMID 31091453].
RPS27L interacts with PPP2R2B (IntAct) [PMID 19156129]; PRC1 (BioGRID) [PMID 31586073]; PRKN (BioGRID) [PMID 35256949]; PSPC1 (BioGRID) [PMID 35271311]; PTPN14 (IntAct) [PMID 22810586]; PYM1 (BioGRID) [PMID 22863883]; RAB5A (IntAct/BioGRID) [PMID 31980649]; RACK1 (BioGRID) [PMID 22863883, 22939629, 35271311]; RANBP9 (BioGRID) [PMID 22863883]; RARA (BioGRID) [PMID 26496610, 35271311]; RB1CC1 (BioGRID) [PMID 34226595]; RBM39 (BioGRID) [PMID 28302793, 35271311]; RBM42 (BioGRID) [PMID 35271311]; RBM8A (BioGRID) [PMID 35271311]; RC3H2 (BioGRID) [PMID 30209976]; RCOR1 (BioGRID) [PMID 34709266]; RECQL4 (BioGRID) [PMID 29229926]; REPIN1 (BioGRID) [PMID 24981860]; REST (BioGRID) [PMID 27976729]; RIN3 (BioGRID) [PMID 32552912]; RIPK4 (IntAct/BioGRID) [PMID 26972000]; RNF31 (BioGRID) [PMID 27545878]; RPL10A (BioGRID) [PMID 22939629]; RPL11 (BioGRID) [PMID 22939629, 35271311]; RPL12 (BioGRID) [PMID 22939629].
RPS27L interacts with RPL13 (BioGRID) [PMID 22939629]; RPL14 (BioGRID) [PMID 22939629]; RPL15 (BioGRID) [PMID 22939629]; RPL17 (BioGRID) [PMID 22939629]; RPL18 (BioGRID) [PMID 22939629]; RPL19 (BioGRID) [PMID 22939629, 35271311]; RPL21 (BioGRID) [PMID 22939629]; RPL22 (BioGRID) [PMID 22939629]; RPL23 (BioGRID) [PMID 22939629]; RPL23A (BioGRID) [PMID 22939629]; RPL24 (BioGRID) [PMID 22863883, 22939629]; RPL27A (BioGRID) [PMID 22939629]; RPL31 (BioGRID) [PMID 22939629]; RPL35A (BioGRID) [PMID 26344197]; RPL37A (BioGRID) [PMID 22939629]; RPL4 (BioGRID) [PMID 22939629, 35271311]; RPL5 (BioGRID) [PMID 22939629, 35271311]; RPL6 (BioGRID) [PMID 22939629]; RPL7 (BioGRID) [PMID 22939629]; RPL7A (BioGRID) [PMID 22939629]; RPL9 (BioGRID) [PMID 22939629]; RPL9P7 (BioGRID) [PMID 22939629]; RPL9P8 (BioGRID) [PMID 22939629]; RPLP0P6 (BioGRID) [PMID 22939629]; RPLP2 (BioGRID) [PMID 22939629].
RPS27L interacts with RPS11 (BioGRID) [PMID 22939629, 35271311]; RPS12 (BioGRID) [PMID 22939629]; RPS13 (BioGRID) [PMID 22863883, 22939629]; RPS15A (BioGRID) [PMID 22863883]; RPS16 (BioGRID) [PMID 22939629, 35271311]; RPS2 (BioGRID) [PMID 22939629]; RPS20 (BioGRID) [PMID 22939629]; RPS21 (BioGRID) [PMID 22863883, 22939629]; RPS23 (BioGRID) [PMID 22939629]; RPS24 (BioGRID) [PMID 22939629]; RPS25 (BioGRID) [PMID 22939629]; RPS27 (BioGRID) [PMID 22863883]; RPS28 (BioGRID) [PMID 22863883, 22939629]; RPS3 (BioGRID) [PMID 22939629]; RPS3A (BioGRID) [PMID 22939629]; RPS4X (BioGRID) [PMID 22939629]; RPS6 (BioGRID) [PMID 22939629]; RPS7 (IntAct/BioGRID) [PMID 22863883, 30021884]; RPS8 (BioGRID) [PMID 22863883, 22939629]; RPSA (BioGRID) [PMID 22939629]; SCARB2 (IntAct/BioGRID) [PMID 30833792]; SEC61B (BioGRID) [PMID 35271311]; SHLD3 (IntAct) [PMID 29656893]; SLC16A11 (IntAct) [PMID 28666119]; SMYD2 (IntAct/BioGRID) [PMID 24981860].
RPS27L interacts with SMYD3 (IntAct/BioGRID) [PMID 24981860]; SNRNP70 (BioGRID) [PMID 29802200]; SNRPD3 (BioGRID) [PMID 22939629]; SPDL1 (BioGRID) [PMID 30258100]; SPRTN (BioGRID) [PMID 33567341]; SRP19 (BioGRID) [PMID 35271311]; SRP68 (BioGRID) [PMID 35271311]; SRP72 (BioGRID) [PMID 35271311]; SRP9 (BioGRID) [PMID 35271311]; SSB (BioGRID) [PMID 35271311]; STAU1 (BioGRID) [PMID 36232890]; SYNCRIP (BioGRID) [PMID 22863883]; TAF1 (BIND) [PMID 12808131]; TAGLN (IntAct) [PMID 32774160]; TEX101 (IntAct) [PMID 30097533]; TIPARP (BioGRID) [PMID 35439318]; TNF (BioGRID) [PMID 27545878]; TNFRSF1B (IntAct) [PMID 14743216]; TOP2A (BioGRID) [PMID 35271311]; TRIM67 (BioGRID) [PMID 36215168]; TSR1 (BioGRID) [PMID 35271311]; TUBA1A (IntAct/BioGRID) [PMID 29568061]; UBE2O (BioGRID) [PMID 36273042]; UNK (BioGRID) [PMID 25737280]; UVRAG (IntAct) [PMID 20562859].
RPS27L interacts with VCP (BioGRID) [PMID 29540532]; VHL (BioGRID) [PMID 21942715]; VIRMA (BioGRID) [PMID 29507755]; WWP2 (BioGRID) [PMID 31048545]; ZC3H18 (BioGRID) [PMID 29298432]; ZMYND8 (IntAct/BioGRID) [PMID 26496610]; ZNF746 (BioGRID) [PMID 25315684]; ZRANB1 (BioGRID) [PMID 35944360]; ZRSR2 (BioGRID) [PMID 34133714].